Organism: Homo sapiens
Source: Enrichr library Rare Diseases AutoRIF ARCHS4 Predictions
Set type: genes associated with a disease
Resource: https://amp.pharm.mssm.edu/geneshot/

Genes (200):
ABCC1, ABL1, ACIN1, ACTN1, ACTN4, AKT1, AKT1S1, ANAPC2, ANKRD52, ANO6, AP3D1, APH1A, ARFGAP1, ARHGEF11, ARHGEF2, ATRN, ATXN2L, ATXN7L3, BAG6, BAX, BLTP2, CALR, CAPNS1, CARM1, CCAR2,
CD81, CDC42BPB, CDC42EP1, CENPB, CERS2, CHMP4B, CHPF2, CIC, CLCN7, CLIC4, CLPTM1, CLUH, CMTR1, CNOT12, CRTAP, CTDSP2, CYFIP1, DHX38, DLST, DNM2, DOT1L, DVL3, EIF4G1, EPB41L2, ERF,
FBRS, FKBP10, FLII, FLNA, FOSL2, FURIN, GAA, GAK, GALNT2, GANAB, GATAD2A, GCN1, GPR107, GRINA, GRN, HDLBP, HMGXB3, HNRNPL, HNRNPUL1, HUWE1, IER3, IGF2R, INF2, INPPL1, INTS1,
ISY1-RAB43, ITGB5, KDM5C, KHNYN, KHSRP, KLF16, LAMB2, LAMC1, LAMP1, LASP1, LMNA, LRP1, LRP10, LRRC59, MAN2B1, MAPKAPK2, MGAT1, MGAT4B, MINK1, MMP14, MOGS, MYH9, MYO1C, MYO9B, NACC1,
NAGLU, NCOR2, NDST1, NECTIN2, NFE2L1, NIBAN2, NID1, NOMO1, NOP9, NOTCH2, NPLOC4, NUCB1, OGFR, P4HB, PACSIN2, PCNX3, PFKFB3, PHRF1, PIEZO1, PLEKHM2, PLOD1, PLXNB2, PLXND1, PNPLA6, POM121,
PPARD, PPP1R12C, PPP6R1, PRKCSH, PRPF8, PRRC2A, PTBP1, PTPN23, PXDC1, RAB35, RAB5C, RAD23B, REXO1, RPTOR, RRBP1, RUSF1, SART1, SBF1, SBNO2, SCAF1, SDF4, SEC16A, SEC61A1, SELENON, SEPTIN9,
SH3PXD2A, SH3PXD2B, SHC1, SLC12A4, SLC16A3, SLC38A10, SLC39A7, SLC4A2, SMG5, SNX33, SNX9, SPHK1, SPSB1, SRCAP, STRN4, SUPT6H, SURF4, SZRD1, TAOK2, TBC1D2B, TBC1D9B, TFE3, TGOLN2, TICAM1, TIMP2,
TLN1, TM9SF4, TMBIM1, TMEM214, TMEM259, TMEM63B, TNIP1, TNS3, TPCN1, TPD52L2, TPM4, TRIM25, TRIP10, TSPAN4, TTYH3, U2AF2, UBR4, UPF1, WDR1, WDR81, XAB2, ZC3H7B, ZDHHC5, ZNF865, ZSWIM8

Set: Enchondroma
